negative regulation of transcription initiation by RNA polymerase II
Canis lupus familiaris, Gene Ontology annotations

Any process that decreases the rate, frequency or extent of a process involved in starting transcription from an RNA polymerase II promoter.

Identifier: GO:0060633
Synonyms: negative regulation of transcription initiation from RNA polymerase II promoter
Parent terms: is a negative regulation of transcription by RNA polymerase II; is a regulation of transcription initiation by RNA polymerase II; is a negative regulation of DNA-templated transcription initiation
Regulates: negatively regulates transcription initiation at RNA polymerase II promoter
Child terms with annotated genes: negative regulation of RNA polymerase II transcription preinitiation complex assembly (2)
Aspect: biological process
Evidence codes: IEA electronic annotation

Genes annotated directly (2):
- HEY2 (hes related family bHLH transcription factor with YRPW motif 2): involved in, IEA
- ZNF451 (zinc finger protein 451): involved in, IEA

Further genes annotated to more specific terms (2):
HMGB1, THRA
